Organism: Homo sapiens
Source: Enrichr library Rare Diseases AutoRIF ARCHS4 Predictions
Set type: genes associated with a disease
Resource: https://amp.pharm.mssm.edu/geneshot/

Genes (200):
ABCD1, AC013461.1, ACSL1, ACTN2, ALPK3, AMPD1, AMPD3, ANO6, ANXA11, APOBEC2, ARAP1, ARHGAP31, ARHGEF10L, ARHGEF11, ARHGEF2, ATP2A1, ATP2A2, BCL3, C10orf71, C1QA, C1QC, CA3, CACNA1S, CASQ1, CAVIN4,
CCR5, CD14, CD163, CD68, CEBPB, CH17-472G23.4, CHMP4B, CKM, CLIC5, CMKLR1, CMYA5, COQ8A, CORO6, COX6A2, CREG1, CSF1R, CTSB, CTSD, CTSL, CTSZ, CYP27A1, DCAF6, DES, DHRS7C, DNASE1L1,
EHBP1L1, EMILIN2, ENG, ENO3, ESRRA, FCGRT, FHL1, FHL3, FITM1, FLII, FLVCR2, FOSL2, FOXO4, FURIN, FYCO1, GAA, GNS, GPR84, GRINA, GRN, GSN, H6PD, HJV, HSPB2-C11orf52, ICAM1,
IGF2R, JPH2, KIF13A, KIF1C, KLF9, KLHL38, KLHL41, LAMP1, LDB3, LDHD, LHFPL2, LILRB4, LMOD2, LRP1, MAN2B1, MAPKAPK2, MB, METRNL, MFN2, MGAT1, MMP19, MOB3C, MYADML2, MYBPC1, MYF6,
MYL1, MYL11, MYO18A, MYO18B, MYO9B, MYOM1, MYOM2, MYOM3, MYOT, MYOZ1, MYPN, NEB, NFE2L1, NINJ1, NPL, NRAP, NUCB1, OBSCN, OGDH, OPTN, PACSIN3, PDE4DIP, PDLIM3, PERM1, PFKFB3,
PGAM2, PGM1, PILRA, PLAUR, PLEKHM2, PLEKHO2, PLXND1, PNPLA6, PPP1R3A, PPP1R3C, PRKACA, PSAP, PYGM, RAB7B, RAPGEF1, RASSF4, RHOQ, RP11-766F14.2, RXRA, RYR1, SBNO2, SCN4A, SDF4, SGCA, SGCG,
SIGLEC1, SIRPA, SLC15A3, SLCO2B1, SLN, SMTNL1, SMTNL2, SMYD1, SQOR, SRL, STAB1, STAC3, STK40, STYXL2, SVIL, SYNM, SYNPO, SYPL2, TBC1D2B, TCAP, TCEA3, TLN1, TMBIM1, TMEM127, TNIP1,
TNNC1, TNNC2, TNNI2, TNNT3, TNS1, TNS3, TOM1, TPCN1, TPM2, TRDN, TRIM54, TRIP10, TXLNB, UNC45B, USF2, VSIG4, WDR81, WDTC1, WI2-1896O14.1, XIRP1, XIRP2, YBX3, ZBTB47, ZDHHC5, ZNF710

Gene set: Becker muscular dystrophy
